Disease: primary autosomal recessive microcephaly 13
Species: Homo sapiens
Database: Rat Genome Database disease ontology annotations
Description: A primary autosomal recessive microcephaly that has material basis in homozygous or compound heterozygous mutation in the CENPE gene on chromosome 4q24.
Identifier: DOID:0070283
Synonyms: CENPE-RELATED CONDITION; MCPH13
Parent terms: is a autosomal recessive primary microcephaly
Evidence codes: IAGP association of genotype and phenotype

Genes annotated directly (1):
- CENPE (centromere protein E): IAGP from ClinVar; IAGP from OMIM; IAGP from ClinVar PMID:24748105; 1 more
